Disease: uveitis
Species: Homo sapiens
Database: Alliance of Genome Resources disease annotations
Description: An uveal disease is characterized by inflammation of any of the layers of the uvea of the eye, which includes the iris, ciliary body, and choroid.
Identifier: DOID:13141
Synonyms: uveitides
Parent terms: is a uveal disease
Child terms with annotated genes: autoimmune uveitis (1); Blau syndrome (1); panuveitis (79); Vogt-Koyanagi-Harada disease (7); intermediate uveitis (3)
Evidence codes: IAGP association of genotype and phenotype; IDA direct assay; IEA electronic annotation; IEP expression pattern; IMP mutant phenotype

Associated genes (55):
- IL23R (interleukin 23 receptor): implicated, IAGP PMID:21846945
- CCL2 (C-C motif chemokine ligand 2): marker via orthology, IEA based on Ccl2 (Rno) | marker, IEP PMID:17591667
- IL1RN (interleukin 1 receptor antagonist): marker, IEP PMID:10694897
- IL17A (interleukin 17A): marker, IEP PMID:23101722 | implicated via orthology, IEA based on Il17a (Rno)
- TJP1 (tight junction protein 1): marker via orthology, IEA based on Tjp1 (Rno)
- IFNGR1 (interferon gamma receptor 1): marker, IEP PMID:29534057
- CCL5 (C-C motif chemokine ligand 5): marker via orthology, IEA based on Ccl5 (Rno)
- ASS1 (argininosuccinate synthase 1): marker via orthology, IEA based on Ass1 (Rno)
- IL2 (interleukin 2): marker, IEP PMID:10865312
- GC (GC vitamin D binding protein): implicated, IAGP PMID:21844150
- ARG1 (arginase 1): marker via orthology, IEA based on Arg1 (Rno)
- KCNJ10 (potassium inwardly rectifying channel subfamily J member 10): marker via orthology, IEA based on Kcnj10 (Rno)
- AQP4 (aquaporin 4): marker via orthology, IEA based on Aqp4 (Rno)
- HLA-DRB1 (major histocompatibility complex, class II, DR beta 1): implicated, IAGP PMID:16495319; IAGP PMID:12198697; IAGP PMID:12556395
- CRP (C-reactive protein): marker, IEP PMID:20813859; IEP PMID:11914210 | marker via orthology, IEA based on Crp (Rno)
- TGFB1 (transforming growth factor beta 1): implicated, IDA PMID:9008650
- CCR5 (C-C motif chemokine receptor 5): marker via orthology, IEA based on Ccr5 (Rno)
- ICOS (inducible T cell costimulator): marker via orthology, IEA based on Icos (Rno)
- MUC1 (mucin 1, cell surface associated): marker, IEP PMID:17162148
- AQP1 (aquaporin 1 (Colton blood group)): marker via orthology, IEA based on Aqp1 (Rno)
- CX3CR1 (C-X3-C motif chemokine receptor 1): marker via orthology, IEA based on Cx3cr1 (Rno)
- CXCL10 (C-X-C motif chemokine ligand 10): marker via orthology, IEA based on Cxcl10 (Rno)
- HLA-DQA2 (major histocompatibility complex, class II, DQ alpha 2): implicated via orthology, IEA based on RT1-Ba (Rno)
- ANXA1 (annexin A1): implicated via orthology, IEA based on Anxa1 (Rno)
- IL18 (interleukin 18): marker via orthology, IEA based on Il18 (Rno)
- SERPINF1 (serpin family F member 1): marker, IEP PMID:16973658 | implicated, IDA PMID:19553628
- TNFRSF1A (TNF receptor superfamily member 1A): marker, IEP PMID:15746567 | implicated, IDA PMID:19440225 | implicated via orthology, IEA based on Tnfrsf1a (Rno)
- IL6 (interleukin 6): marker via orthology, IEA based on Il6 (Rno) | marker, IEP PMID:15209464; IEP PMID:10420202 | implicated, IDA PMID:1544781
- TLR4 (toll like receptor 4): marker via orthology, IEA based on Tlr4 (Rno)
- NR3C1 (nuclear receptor subfamily 3 group C member 1): marker via orthology, IEA based on Nr3c1 (Rno)
- HLA-DQA1 (major histocompatibility complex, class II, DQ alpha 1): implicated, IAGP PMID:12556395 | implicated via orthology, IEA based on RT1-Ba (Rno)
- IFNG (interferon gamma): marker, IEP PMID:10865312; IEP PMID:29534057
- CD163 (CD163 molecule): marker via orthology, IEA based on Cd163 (Rno)
- HLA-DQB2 (major histocompatibility complex, class II, DQ beta 2): implicated via orthology, IEA based on RT1-Bb (Rno)
- TNF (tumor necrosis factor): implicated, IMP PMID:20673052; IDA PMID:1318867 | marker via orthology, IEA based on Tnf (Rno) | marker, IEP PMID:11586057; IEP PMID:15209464
- CX3CL1 (C-X3-C motif chemokine ligand 1): marker via orthology, IEA based on Cx3cl1 (Rno)
- ICAM1 (intercellular adhesion molecule 1): marker, IEP PMID:9640197 | implicated via orthology, IEA based on Icam1 (Rno)
- RELA (RELA proto-oncogene, NF-kB subunit): marker via orthology, IEA based on Rela (Rno)
- IL1B (interleukin 1 beta): marker via orthology, IEA based on Il1b (Rno) | implicated, IDA PMID:1318867
- HLA-DQB1 (major histocompatibility complex, class II, DQ beta 1): implicated, IAGP PMID:12556395 | implicated via orthology, IEA based on RT1-Bb (Rno)
- HLA-A (major histocompatibility complex, class I, A): implicated, IAGP PMID:20868569
- VIP (vasoactive intestinal peptide): implicated via orthology, IEA based on Vip (Rno)
- LCN2 (lipocalin 2): marker via orthology, IEA based on Lcn2 (Rno)
- TBX21 (T-box transcription factor 21): marker via orthology, IEA based on Tbx21 (Rno)
- FAS (Fas cell surface death receptor): marker, IEP PMID:8814751
- ACE (angiotensin I converting enzyme): marker, IEP PMID:229083
- IL1A (interleukin 1 alpha): marker via orthology, IEA based on Il1a (Rno)
- HLA-B (major histocompatibility complex, class I, B): implicated, IAGP PMID:23831258; IDA PMID:9232451
- AOC3 (amine oxidase copper containing 3): implicated via orthology, IEA based on Aoc3 (Rno)
- SNCB (synuclein beta): implicated via orthology, IEA based on Sncb (Rno)
- IL6R (interleukin 6 receptor): marker, IEP PMID:10420202
- SERPINA3 (serpin family A member 3): marker via orthology, IEA based on Serpina3n (Rno)
- IL13 (interleukin 13): implicated, IDA PMID:11481267; IDA PMID:17392164
- IL10 (interleukin 10): marker, IEP PMID:10865312 | implicated, IAGP PMID:20335604
- HSPA1L (heat shock protein family A (Hsp70) member 1 like): implicated, IAGP PMID:17591867

Further genes annotated to more specific terms (55):
- ABCB1 (ATP binding cassette subfamily B member 1)
- ADIPOQ (adiponectin, C1Q and collagen domain containing)
- AKR1B1 (aldo-keto reductase family 1 member B)
- C3 (complement C3)
- CAT (catalase)
- CCL18 (C-C motif chemokine ligand 18)
- CCL3 (C-C motif chemokine ligand 3)
- CCL3L1 (C-C motif chemokine ligand 3 like 1)
- CCL3L3 (C-C motif chemokine ligand 3 like 3)
- CCR1 (C-C motif chemokine receptor 1)
- CCR2 (C-C motif chemokine receptor 2)
- CD40LG (CD40 ligand)
- CD59 (CD59 molecule (CD59 blood group))
- CFB (complement factor B)
- CFH (complement factor H)
- COL2A1 (collagen type II alpha 1 chain)
- CPB2 (carboxypeptidase B2)
- CTLA4 (cytotoxic T-lymphocyte associated protein 4)
- CXCL8 (C-X-C motif chemokine ligand 8)
- CYP1A1 (cytochrome P450 family 1 subfamily A member 1)
- DHCR7 (7-dehydrocholesterol reductase)
- EDN1 (endothelin 1)
- FCGR3A (Fc gamma receptor IIIa)
- FUT2 (fucosyltransferase 2 (H blood group))
- HMOX1 (heme oxygenase 1)
- IKBKG (inhibitor of nuclear factor kappa B kinase regulatory subunit gamma)
- IL21R (interleukin 21 receptor)
- IL4 (interleukin 4)
- IRF8 (interferon regulatory factor 8)
- ITGA2 (integrin subunit alpha 2)
- ITGAM (integrin subunit alpha M)
- ITGB2 (integrin subunit beta 2)
- MBL2 (mannose binding lectin 2)
- MIR155 (microRNA 155)
- MMP2 (matrix metallopeptidase 2)
- MMP9 (matrix metallopeptidase 9)
- NAT2 (N-acetyltransferase 2)
- NOD2 (nucleotide binding oligomerization domain containing 2)
- NOS2 (nitric oxide synthase 2)
- NOS3 (nitric oxide synthase 3)
- PON1 (paraoxonase 1)
- PROZ (protein Z, vitamin K dependent plasma glycoprotein)
- PTPN22 (protein tyrosine phosphatase non-receptor type 22)
- SERPINE1 (serpin family E member 1)
- SLC11A1 (solute carrier family 11 member 1)
- SOD1 (superoxide dismutase 1)
- STAT3 (signal transducer and activator of transcription 3)
- STAT4 (signal transducer and activator of transcription 4)
- THBD (thrombomodulin)
- TLR2 (toll like receptor 2)
- TLR3 (toll like receptor 3)
- VDR (vitamin D receptor)
- VEGFA (vascular endothelial growth factor A)
- VIM (vimentin)
- VWF (von Willebrand factor)
